# autosomal recessive limb-girdle muscular dystrophy type 2O

Organism: Rattus norvegicus
Source: Alliance of Genome Resources disease annotations
Evidence codes: IEA electronic annotation

An autosomal recessive limb-girdle muscular dystrophy that has material basis in homozygous mutation in the gene encoding protein O-mannose beta-1,2-N-acetylglucosaminyltransferase (POMGNT1) on chromosome 1p34.

Associated genes (1):
- Pomgnt1 (protein O-linked mannose N-acetylglucosaminyltransferase 1 (beta 1,2-)): implicated via orthology, IEA based on POMGNT1 (Hsa)

Identifier: DOID:0110292
Synonyms: autosomal recessive limb-girdle muscular dystrophy 15; LGMD2O; LGMDR15; MDDGC3; muscular dystrophy-dystroglycanopathy (limb-girdle) type C3; muscular dystrophy-dystroglycanopathy limb-girdle POMGNT1-related
Parent terms: is a autosomal recessive limb-girdle muscular dystrophy
